# lamina densa

Organism: Danio rerio
Source: FishEnrichr library Anatomy GeneRIF Predicted zscore
Set type: genes predicted for the term from their co-expression with genes already linked to it

Genes (49):
bhmt, boc, cdh2, cdon, col12a1a, col2a1a, col4a5, col4a6, crabp2a, dld, egfl6, epha4a, fbn3, fgfr2, fras1, frem1b, frem2a, frem3, fzd2, gli1, gli2a, gli2b, greb1, hmcn2, hoxb1a,
hoxd4a, isl2a, lama5, lamb1a, mdka, meis1b, mmp15b, net1, neurog1, notch3, nr2f1a, ntn2, pou3f2b, ptch2, smo, sox9a, sparc, stac3, tfap2a, thbs4b, wnt5b, yap1, zbtb16a, znf503
